# activation of protein kinase C activity

Organism: Homo sapiens
Source: Gene Ontology annotations
Aspect: biological process
Evidence codes: IDA direct assay; ISS sequence or structural similarity

Any process that initiates the activity of the inactive enzyme protein kinase C.

Genes annotated directly (2):
- CHRNA7 (cholinergic receptor nicotinic alpha 7 subunit): involved in, ISS (part of negative regulation of cytokine production involved in inflammatory response)
- LEP (leptin): involved in, IDA PMID:24340098

Identifier: GO:1990051
Synonyms: PKC activation; protein kinase C activation
Parent terms: is a activation of protein kinase activity
